Organism: Gallus gallus
Source: Gene Ontology annotations
Aspect: biological process
Evidence codes: IEA electronic annotation

Genes annotated directly (2):
- PTPRN (protein tyrosine phosphatase, receptor type N): involved in, IEA
- SNX19 (sorting nexin 19): involved in, IEA

GO term: dense core granule maturation
Steps required to transform a dense core granule generated at the trans-Golgi network into a fully formed and transmissible dense core granule. Dense core granule maturation proceeds through clathrin-mediated membrane remodeling events and is essential for efficient processing of cargo within dense core granules as well as for removing factors that might otherwise interfere with dense core granule trafficking and exocytosis.
Identifier: GO:1990502
Synonyms: dense core vesicle maturation
Parent terms: is a secretory granule maturation
